# succinyl-CoA:3-oxo-acid CoA-transferase activity

Organism: Bos taurus
Source: Gene Ontology annotations
Aspect: molecular function
Evidence codes: IEA electronic annotation

Catalysis of the reaction: succinyl-CoA + a 3-oxo acid = succinate + a 3-oxo-acyl-CoA.

Genes annotated directly (1):
- OXCT1 (3-oxoacid CoA-transferase 1): enables, IEA

Identifier: GO:0008260
Synonyms: 3-oxoacid CoA-transferase activity; Succinyl-CoA:3-ketoacid-CoA transferase
Parent terms: is a CoA-transferase activity
